Organism: Homo sapiens
Source: Harmonizome
Sets of genes/proteins extracted from pathway figures in research publications using optical character recognition, updated for 2024

## PMC2195865__F1
Extrinsic and intrinsic cell death signaling pathways (Pathway Figure Optical Character Recognition, )
Genes: BAX, BID, FADD

## PMC10376516__F4
Recent Advances in Nanomaterials-Based Targeted Drug Delivery for Preclinical Cancer Diagnosis and Therapeutics (Pathway Figure Optical Character Recognition, )
Genes: BAX, BID, MTOR

## PMC10854812__F10
Selected agents targeting the Fyn/CD133/PI3K/Akt/mTOR pathway (Pathway Figure Optical Character Recognition, )
Genes: FYN, MTOR, PTEN, RHEB, TSC2

## PMC2695927__F4
Bactericidal/permeability-increasing protein (BPI) in infection and inflammatory disease (Pathway Figure Optical Character Recognition, )
Genes: BPI, CD14, LBP, OMP

## PMC3022256__F2
Patterning the DV axis in Drosophila and Tribolium (Pathway Figure Optical Character Recognition, )
Genes: EGF, RHO, TGFA

## PMC10158519__F7
Schematic diagram by GroA promotes of expressions of inflammatory mediator TNFA and COX-2 by activating NOD1/RIPK2-mediated JNK, ERK and p38 MAPK pathways in HNSCC progression and metastasis (Pathway Figure Optical Character Recognition, )
Genes: CXCR1, CXCR2, NOD1, RIPK2, TNF

## PMC266780__F7
Scheme to illustrate the separate functions and regulation of conventional nonsarcomeric myosin IIA and myosin IIB (Pathway Figure Optical Character Recognition, )
Genes: CP, LPA, NGF, RHO

## PMC10878789__F10
Schematic diagram illustrating the occurrence of asthma (Pathway Figure Optical Character Recognition, )
Genes: ATG9A, NLRP3, ULK1

## PMC10374481__F7
HAMLET effect on cell death and mitochondrial respiration in colorectal cancer cell lines with KRAS/BRAF mutations (Pathway Figure Optical Character Recognition, )
Genes: APAF1, BAX, BID, BIRC3, EGFR, XIAP

## PMC11046856__F1
Canonical Wnt/Beta-catenin signaling pathway (Pathway Figure Optical Character Recognition, )
Genes: APC, CTNNB1, LRP5, LRP6

## PMC10380759__F2
Clinical Significance of CD73 in Cancer (Pathway Figure Optical Character Recognition, )
Genes: ADO, CD80, CD86

## PMC10938947__F2
Introduction of pathways related to bone regeneration, like WNT signaling pathway (Pathway Figure Optical Character Recognition, )
Genes: APC, LRP5, LRP6, MSC

## PMC10960420__F12
Patterns of effectiveness of C (Pathway Figure Optical Character Recognition, )
Genes: FOXP3, JAK2, STAT3

## PMC10511167__F7
MiR-143/145 cluster induced by TGFB1 suppresses Wilms’ tumor 1 expression in cultured human podocytes (Pathway Figure Optical Character Recognition, )
Genes: SMAD2, SMAD4, WT1

## PMC10963930__F0
An active form of vitamin D, calcitriol, directly enhances the expression of Rspo2 by binding to the vitamin D receptor (VDR) (Pathway Figure Optical Character Recognition, )
Genes: LGR5, LRP4, MUSK, RAPSN, RSPO2, VDR

## PMC10957552__F1
Unravelling the role of HAS2, GREM1, and PTGS2 gene expression in cumulus cells: implications for human oocyte development competency - a systematic review and integrated bioinformatic analysis (Pathway Figure Optical Character Recognition, )
Genes: BMP15, GDF9, GREM1, HAS2, PTGS2

## PMC11201634__F1
Canonical Wnt signaling pathway (Pathway Figure Optical Character Recognition, )
Genes: APC, CTNNB1, LRP5, LRP6

## PMC2118421__F7
Proposed model of RasGRP1 in FcɛRI-mediated signaling (Pathway Figure Optical Character Recognition, )
Genes: FYN, GRB2, LYN, RHOA, SYK

## PMC2597498__F2
TORrid affairs of viruses: effects of mammalian DNA viruses on the PI3K-Akt-mTOR signalling pathway (Pathway Figure Optical Character Recognition, )
Genes: EIF4E, MTOR, RHEB, RICTOR, TSC2

## PMC10619560__F4
Biosynthetic pathway of caproic acid and other organic acids in C. butyricum GD1-1 (Pathway Figure Optical Character Recognition, )
Genes: CAT, HBD

## PMC2423297__F9
The role of cAMP-stimulated adipogenesis via PKA- end Epac1-dependent processes (Pathway Figure Optical Character Recognition, )
Genes: GRB2, IGF1, RHO

## PMC10093079__F5
Baicalein in regulating the cancer signaling pathways (Pathway Figure Optical Character Recognition, )
Genes: ATF2, CDH1, ERF, MDM2, MTOR, SMAD3

## PMC2696318__F5
ROLES OF THE RAF/MEK/ERK PATHWAY IN CELL GROWTH, MALIGNANT TRANSFORMATION AND DRUG RESISTANCE (Pathway Figure Optical Character Recognition, )
Genes: ATR, DUSP5, HBEGF, MDM2, PTEN

## PMC10179314__F1
PI3K/AKT/mTOR Dysregulation and Reprogramming Metabolic Pathways in Renal Cancer: Crosstalk with the VHL/HIF Axis (Pathway Figure Optical Character Recognition, )
Genes: EGF, EGFR, HGF, MTOR, VHL

## PMC11203611__F4
Diagram of endocannabinoid biosynthesis and mode of action of the endocannabinoid system within a neuron (Pathway Figure Optical Character Recognition, )
Genes: FAAH, NAPEPLD, TRPV1

## PMC10308444__F5
Integrated transcriptome and microRNA sequencing analyses reveal gene responses in poplar leaves infected by the novel pathogen bean common mosaic virus (BCMV) (Pathway Figure Optical Character Recognition, )
Genes: CAT, KIT, PC, PDC

## PMC11023972__F3
DDR components regulate cytosolic RNA sensors-dependent IFNs and NFKB signaling pathways (Pathway Figure Optical Character Recognition, )
Genes: ATM, IRF3, IRF7, MAVS, TBK1, TRAF3

## PMC10987773__F5
Hepatic protein and amino acid metabolic pathway during pregnancy (Pathway Figure Optical Character Recognition, )
Genes: AKT1, GGT1, NFE2L2, RPS6KB1

## PMC2134904__F7
Schematic representation of the effects of RhoA/ROCK signaling pathway inhibition on membrane FasL expression and lymphocytes apoptosis (Pathway Figure Optical Character Recognition, )
Genes: C3, FAS, RHOA

## PMC2575183__F7
Proposed signaling mechanism that stimulates EMT (Pathway Figure Optical Character Recognition, )
Genes: CDH1, CTNNB1, GSK3B, ILK, LEF1, TGFB3


Collection: PFOCR Pathway Figure Associations 2024
